Set: protein targeting to mitochondrion (GO:0006626)
Species: Caenorhabditis elegans
Database: WormEnrichr library GO Biological Process AutoRIF Predicted zscore
Set type: genes predicted for the term from their co-expression with genes already linked to it

Genes (200):
nhr-1, nhr-88, lec-3, ppm-2, F32B5.7, dnbp-1, F20D6.8, lgc-39, kin-29, acy-3, jnk-1, cpna-5, gpcp-1, C46H11.10, ncs-2, C44H9.5, pde-4, bam-2, aex-3, K05F1.6, Y44A6C.1, cdka-1, nrx-1, nhr-120, pxl-1,
unc-103, klc-2, lev-10, exp-2, nlg-1, C26D10.6, pgp-10, vhp-1, abts-3, acs-17, lin-14, nhr-40, unc-43, slo-2, F35B12.10, K03A11.5, T12A7.2, marc-5, clp-4, gpa-7, F32B5.6, F28C1.3, nhr-138, F47B8.2, C34F6.10,
F07H5.4, T01E8.1, cnb-1, mpz-1, frm-3, xbx-5, seb-3, saeg-1, Y43E12A.2, rbf-1, rgs-6, Y70G10A.3, M03C11.1, hlh-30, rskn-2, unk-1, unc-9, ilcr-1, snf-3, ZC190.4, srr-4, shl-1, unc-108, unc-64, unc-13,
crim-1, nhr-42, unc-14, fbxa-24, K02A6.3, unc-7, nfki-1, mrp-1, ceh-18, sipa-1, shk-1, ptp-1, nlp-14, pdfr-1, tax-6, kin-1, gpa-3, mef-2, Y15E3A.4, pef-1, kcc-2, plc-1, T13H5.1, sem-4, unc-1,
R13H4.5, dmsr-8, nep-11, glt-4, lgc-50, dmsr-1, ida-1, egl-10, M163.1, qui-1, lin-59, aexr-3, klp-4, nhr-45, pde-3, C14A4.12, M02E1.1, unc-36, soc-2, aat-5, rei-2, nlp-8, ist-1, sma-9, twk-7,
gfrl-1, madf-9, camt-1, hlh-11, dgk-5, pde-1, syx-2, ztf-17, adah-1, unc-79, unc-73, ncx-4, nca-2, ZK470.2, fbxl-1, hda-4, ptl-1, mak-2, hif-1, sek-1, tps-1, unc-10, F10E7.9, ncx-2, prk-1,
unc-2, dop-5, inx-1, lpr-2, F37A8.5, ndrr-2, nssp-70, T07F12.4, ccch-1, tpa-1, let-756, olrn-1, egl-8, H10E21.5, ucr-2.1, trk-1, dyc-1, unc-49, F46G10.2, M60.4, ckr-2, gar-2, unc-18, hir-1, gbb-1,
cest-26, lin-2, egl-44, kin-2, nhr-126, ace-2, mfsd-6, ncr-1, lim-9, Y41D4A.7, jph-1, dlk-1, DH11.5, nep-26, nhr-4, tom-1, daf-5, rpy-1, spv-1, pitp-1, F21D12.3, tmc-1, atln-2, aakg-4, mgl-2
